# mir-133

Organism: Mus musculus
Source: miEAA, miRBase Family precursor

microRNAs (3):
mmu-mir-133b, mmu-mir-133a-2, mmu-mir-133a-1
